Disease: septic arthritis
Species: Rattus norvegicus
Database: Alliance of Genome Resources disease annotations
Description: An arthritis that involves infection by a pathogen located in joint.
Identifier: DOID:813
Synonyms: Bacterial Arthritis; infectious arthritis; Suppurative Arthritis; viral arthritis
Parent terms: is a arthritis
Child terms with annotated genes: PAPA syndrome (1); reactive arthritis (15)
Evidence codes: IEA electronic annotation; IMP mutant phenotype

Associated genes (2):
- Cd4 (Cd4 molecule): implicated, IMP PMID:1730259
- Ccl4 (C-C motif chemokine ligand 4): marker via orthology, IEA based on CCL4 (Hsa)

Further genes annotated to more specific terms (16):
- Cyp1a1 (cytochrome P450, family 1, subfamily a, polypeptide 1)
- H2-m10.6l (histocompatibility 2, M region locus 10.6 like)
- Pstpip1 (proline-serine-threonine phosphatase-interacting protein 1)
- RT1-A1 (RT1 class Ia, locus A1)
- RT1-A2 (RT1 class Ia, locus A2)
- RT1-CE1 (RT1 class I, locus1)
- RT1-CE11 (RT1 class I, locus CE11)
- RT1-CE14 (RT1 class I, locus CE14)
- RT1-CE16 (RT1 class I, locus CE16)
- RT1-CE2 (RT1 class I, locus CE2)
- RT1-M10-ps4 (RT1 class I, locus M10, pseudogene 4)
- RT1-M2 (RT1 class Ib, locus M2)
- RT1-S3 (RT1 class Ib, locus S3)
- Sod2 (superoxide dismutase 2)
- Tap1 (transporter 1, ATP binding cassette subfamily B member)
- Tap2 (transporter 2, ATP binding cassette subfamily B member)
